Gene list: MP_ABNORMAL_BONE_MINERALIZATION
Species: Mus musculus
Database: MSigDB 2026.2.Mm, Mammalian Phenotype Ontology
Description: defect in the process by which minerals are deposited into bone
Exact source: MP:0002896

Members (177):
Nos2, Babam2, Itgb2, Satb2, Sost, Mpi, Dlx5, Cilk1, Pth1r, Wdr11, Isg15, Epc1, Mia3, Esr2, Lrrk1, Sin3b, Hspg2, Thrb, Mrps35, Prss50, Gja1, Inpp4b, Ric1, Fam117b, Mbtps2,
Kdm6b, Ror2, Prkar1a, Dmp1, Notch2, Slc13a4, Nos3, Chuk, Gse1, Ddr1, Stag1, Hoxc10, Tcirg1, Mta1, Tnni2, Pex7, Creb3l1, Clk1, Alpl, Dyrk2, Notch3, Mtnr1a, Csf1r, Cisd2, Gli3,
Mysm1, Gna11, Col12a1, Sik3, Phex, Nell1, Chsy1, Sox11, Pax8, Sp3, Marchf9, D430041D05Rik, Mir140, Gfra4, Ihh, Flnb, Drg2, Ddx52, Enpp1, Id4, Cyb561, Dhx40, Duox2, Sfrp4, Lmna,
Acp2, Atp6v1h, Mta3, Fgf23, Cd68, Phospho1, Runx3, Calca, Snx10, Cav1, Grin2d, Gprc6a, Serpinf1, Spp1, Elk4, Col11a1, Col1a1, Irs1, Ano6, Mmp14, Lrp5, Prlr, Pgap4, Slc38a10, Slc7a7,
Nabp2, Nmnat1, Tbc1d2b, Ppib, Cst5, 2810408A11Rik, Plekhm1, Cul7, Il6st, Vdr, Acp5, Sqstm1, Ifngr1, Naca, Cnot3, Smpd3, Clec11a, Gulo, Egr2, Amer1, Mepe, Glce, Pex2, Il10, Ibsp,
Cyp27b1, Tnfsf11, Prtg, Cebpb, Esr1, Ebf1, Atf4, Tnnt3, Parvb, Sbno2, Pgd, Rassf2, Fzd9, Pth, Rnf169, Pyy, Sox5, Hs2st1, Col1a2, Dkk2, Casr, Nog, Xbp1, Trip11, Firrm,
Tshr, Aldh2, Pthlh, Sox9, Sp7, Slc29a1, Nfix, Fgl1, Ank, Runx2, Gc, Slc20a1, Sostdc1, Csf1, Ccp110, Tbx22, Xylb, Crtap, Rps6ka3, Ifitm5, Per2, Cdk10, Ttll4, Thra, Pkd1,
Eif2ak3, Pkdcc
